Organism: Homo sapiens
Source: Harmonizome dataset JASPAR Predicted Transcription Factor Targets
Set type: transcription factor
Association: target gene-transcription factor associations predicted using known transcription factor binding site motifs
Measurement: association by computational motif search

Genes (134):
AADAC, ACE2, ADGRA2, ADSS2, AGFG2, ANGPTL1, ANKRD40, ANO1, ARG1, ATP5PD, ATP6V0A2, B3GALT5, BKGD, BPI, C15orf40, C2, CA9, CACNG6, CBLN1, CCDC106, CCDC7, CCL22, CCL28, CD5, CDK5RAP2,
CDK9, CNOT6, COG6, COX7A2L, CRYM, CYP26B1, CYTH2, DCLK1, DDI2, DDR2, DNAH8, DRD3, EID2, ERCC6L2, ESRRA, FAH, FBP2, FIGNL1, FOXN4, FOXR1, GABRR2, GCSH, GNMT, GPA33, GPR179,
GSDMA, GSTM2, HGH1, HLA-A, HMOX1, HORMAD1, HSBP1, IFT140, IL31RA, IPPK, ITGA1, IZUMO1R, JAK2, JAM3, KCNE3, LHX1, MAGI1, MANSC1, MEN1, MICAL3, MIF, MIR759, MYO19, NKD1, NOL10,
OAZ3, ONECUT3, OR2AK2, OR2T4, OR5AR1, OSER1, PDCD10, PER1, PLPP3, PMEL, POU4F2, PPAN, PPFIA3, PPIA, PRKAG2, PRSS35, PSD2, PSEN1, PSMB8, REG3A, RILP, RINL, ROBO4, RTN4IP1, S1PR4,
SCARF2, SCRG1, SELENOI, SEPTIN11, SHROOM3, SLC17A7, SLC25A20, SLC6A13, SPG11, SPTLC1, SRPX, SSRP1, SSX9P, STON1, SYNPR, TEF, TKFC, TLR6, TM9SF4, TMEM163, TMPRSS11A, TRIM45, TRMT10C, TSG101, TTC7A,
TTF1, UBASH3A, UNC5A, UNC5C, VAMP7, XKR6, ZBTB14, ZC3H11D, ZIC2

Gene set: MYB
v-myb avian myeloblastosis viral oncogene homolog. This gene encodes a transcription factor that is a member of the MYB family of transcription factor genes. The protein contains three domains, an N-terminal DNA-binding domain, a central transcriptional activation domain and a C-terminal domain involved in transcriptional repression. This protein plays an essential role in the regulation of hematopoiesis and may play a role in tumorigenesis. Alternative splicing results in multiple transcript variants. [provided by RefSeq, Jun 2009] (NCBI Entrez Gene Database, 4602)
Link: http://www.ncbi.nlm.nih.gov/gene/4602
